Cell type: Nuocytes
Species: Homo sapiens
Database: PanglaoDB
Organ: Immune system
Germ layer: Mesoderm

Canonical markers (8):
- IL33R (interleukin 33 receptor)
- ICOS (inducible T cell costimulator)
- IL5 (interleukin 5)
- ARG1 (arginase 1)
- CRLF2 (cytokine receptor like factor 2)
- IL13 (interleukin 13)
- GATA3 (GATA binding protein 3)
- IL7R (interleukin 7 receptor)

Other markers (4):
BCL11B, IL17RB, PTGDS, RORA
